Disease: joint laxity, short stature, and myopia
Species: Homo sapiens
Database: GenCC gene-disease validity submissions
Identifier: MONDO:0060556

Genes (1):
- GZF1 (GDNF inducible zinc finger protein 1): strong (autosomal recessive, Labcorp Genetics (formerly Invitae)) PMID:28475863; supportive (autosomal recessive, Orphanet) PMID:28475863; strong (autosomal recessive, G2P) PMID:28475863; strong (autosomal recessive, PanelApp Australia) PMID:28475863 PMID:33009817
